# High Cardiac Output

Organism: Homo sapiens
Source: Rat Genome Database disease ontology annotations
Evidence codes: EXP inferred from experiment

A state of elevated cardiac output due to conditions of either increased hemodynamic demand or reduced cardiac oxygen output. These conditions may include ANEMIA; ARTERIOVENOUS FISTULA; THYROTOXICOSIS; PREGNANCY; EXERCISE; FEVER; and HYPOXIA. In time, compensatory changes of the heart can lead to pathological form of high cardiac output and eventual HEART FAILURE.

Genes annotated directly (1):
- NPPB (natriuretic peptide B): EXP from CTD PMID:20339970

Identifier: DOID:9002097
Synonyms: High Cardiac Outputs
Parent terms: is a heart disease; is a Signs and Symptoms
